Organism: Homo sapiens
Source: TransmiR v3, ChIP-seq

Level 1: binding at a predicted promoter (16):
- hsa-mir-10396a
- hsa-mir-12119
- hsa-mir-339
- hsa-mir-3648-2
- hsa-mir-3675
- hsa-mir-4477b
- hsa-mir-4496
- hsa-mir-4521
- hsa-mir-4530
- hsa-mir-4638
- hsa-mir-5696
- hsa-mir-570
- hsa-mir-5707
- hsa-mir-6722
- hsa-mir-6779
- hsa-mir-760

Level 2: binding at a promoter supported by high-throughput data (9):
- hsa-mir-1249
- hsa-mir-153-2
- hsa-mir-30c-1
- hsa-mir-30e
- hsa-mir-320b-2
- hsa-mir-4485
- hsa-mir-595
- hsa-mir-620
- hsa-mir-6766

Transcription factor: BRF1 (BRF1 general transcription factor IIIB subunit)
